Organism: Homo sapiens
Source: DGIdb

Targets (8):
- FGFR2 (fibroblast growth factor receptor 2): inhibitor; ChEMBL
- FGFR4 (fibroblast growth factor receptor 4): inhibitor; ChEMBL
- TIE1 (tyrosine kinase with immunoglobulin like and EGF like domains 1): inhibitor; ChEMBL
- FGFR1 (fibroblast growth factor receptor 1): inhibitor; ChEMBL
- FLT4 (fms related receptor tyrosine kinase 4): inhibitor; ChEMBL
- KDR (kinase insert domain receptor): inhibitor; ChEMBL
- FLT1 (fms related receptor tyrosine kinase 1): inhibitor; ChEMBL
- FGFR3 (fibroblast growth factor receptor 3): inhibitor; ChEMBL

Compound: CP-459632
